DG(20:4(8Z,11Z,14Z,17Z)/22:1(13Z)/0:0)
Homo sapiens, Harmonizome dataset HMDB Metabolites of Enzymes

Link: http://www.hmdb.ca/metabolites/HMDB07551
Set type: metabolite
Association: protein-metabolite associations by manual literature curation
Measurement: association by literature curation

Genes (120):
AGK, AKAP13, ARAF, ARHGAP29, ARHGAP45, ARHGEF2, ARHGEF28, AWAT1, AWAT2, BRAF, CDC42BPA, CDC42BPB, CDC42BPG, CDIPT, CDS1, CDS2, CEL, CHN1, CHN2, CHPT1, CIT, DAGLA, DAGLB, DEF8, DGAT1,
DGAT2, DGAT2L6, DGKA, DGKB, DGKD, DGKE, DGKG, DGKH, DGKI, DGKK, DGKQ, DGKZ, GAL3ST1, GMIP, KSR1, KSR2, LIPC, LIPE, LIPF, LIPG, LPL, MOGAT1, MOGAT2, MOGAT3, MYO9A,
MYO9B, PCYT1A, PDZD8, PGS1, PITPNM1, PLCB1, PLCB2, PLCB3, PLCB4, PLCD1, PLCD3, PLCD4, PLCE1, PLCG1, PLCG2, PLCH1, PLCH2, PLCZ1, PLEKHM1, PLEKHM1P1, PLEKHM3, PLPP1, PLPP2, PLPP3, PNLIP,
PNLIPRP1, PNLIPRP2, PNLIPRP3, PNPLA2, PNPLA3, PNPLA4, PRKCA, PRKCB, PRKCD, PRKCE, PRKCG, PRKCH, PRKCI, PRKCQ, PRKCZ, PRKD1, PRKD2, PRKD3, RACGAP1, RAF1, RAPGEF2, RASGRP1, RASGRP2, RASGRP3, RASGRP4,
RASSF1, RASSF5, ROCK1, ROCK2, SGMS1, SGMS2, SNTG1, STAC, STAC2, STAC3, TNS2, TRPC3, TRPC6, TRPC7, UNC13A, UNC13B, UNC13C, VAV1, VAV2, VAV3
